acidic amino acid transmembrane transporter activity
Homo sapiens, Gene Ontology annotations

Enables the transfer of acidic amino acids from one side of a membrane to the other. Acidic amino acids have side chains with a negative charge at pH 7.3.

Identifier: GO:0015172
Parent terms: is a amino acid transmembrane transporter activity
Child terms with annotated genes: L-glutamate transmembrane transporter activity (16); L-aspartate transmembrane transporter activity (9)
Aspect: molecular function
Evidence codes: IEA electronic annotation; ISS sequence or structural similarity

Genes annotated directly (4):
- SLC25A12 (solute carrier family 25 member 12): enables, IEA
- SLC38A2 (solute carrier family 38 member 2): enables, ISS; IEA
- SLC25A13 (solute carrier family 25 member 13): enables, IEA
- SLC1A3 (solute carrier family 1 member 3): enables, IEA

Further genes annotated to more specific terms (14):
- SLC7A11 (solute carrier family 7 member 11)
- SLC25A22 (solute carrier family 25 member 22)
- SLC17A6 (solute carrier family 17 member 6)
- SLC1A5 (solute carrier family 1 member 5)
- SLC1A2 (solute carrier family 1 member 2)
- SLC17A8 (solute carrier family 17 member 8)
- SLC17A7 (solute carrier family 17 member 7)
- UCP2 (uncoupling protein 2)
- SLC1A4 (solute carrier family 1 member 4)
- SLC1A7 (solute carrier family 1 member 7)
- SLC38A6 (solute carrier family 38 member 6)
- SLC25A18 (solute carrier family 25 member 18)
- SLC1A6 (solute carrier family 1 member 6)
- SLC1A1 (solute carrier family 1 member 1)
